Organism: Xenopus laevis
Source: Gene Ontology annotations
Aspect: biological process
Evidence codes: ISS sequence or structural similarity

Genes annotated directly (1):
- tcf21.L (transcription factor 21 L homeolog): acts upstream of or within, ISS

GO term: metanephric mesenchymal cell differentiation
The process in which relatively unspecialized cells acquire specialized structural and/or functional features that characterize the mesenchymal cells of the metanephros as it progresses from its formation to the mature state.
Identifier: GO:0072162
Parent terms: is a mesenchymal cell differentiation involved in kidney development; part of metanephric mesenchyme development
